Organism: Homo sapiens
Source: GenCC gene-disease validity submissions

Genes (1):
- ABCA3 (ATP binding cassette subfamily A member 3): definitive (autosomal recessive, ClinGen) PMID:15044640 PMID:17142808; strong (autosomal recessive, Genomics England PanelApp); strong (autosomal recessive, Labcorp Genetics (formerly Invitae)) PMID:15044640 PMID:24730976; supportive (autosomal recessive, Orphanet) PMID:22018035; 1 more

Disease: interstitial lung disease due to ABCA3 deficiency
Identifier: MONDO:0012582
